Organism: Homo sapiens
Source: miEAA, MNDR precursor

microRNAs (544):
hsa-let-7a-1, hsa-let-7a-2, hsa-let-7a-3, hsa-let-7b, hsa-let-7c, hsa-let-7d, hsa-let-7e, hsa-let-7f-1, hsa-let-7f-2, hsa-let-7g, hsa-let-7i, hsa-mir-1-1, hsa-mir-1-2, hsa-mir-100, hsa-mir-101-1, hsa-mir-101-2, hsa-mir-103a-1, hsa-mir-103a-2, hsa-mir-103b-1, hsa-mir-103b-2, hsa-mir-105-1, hsa-mir-105-2, hsa-mir-106a, hsa-mir-106b, hsa-mir-107,
hsa-mir-10a, hsa-mir-10b, hsa-mir-1179, hsa-mir-1180, hsa-mir-1181, hsa-mir-1183, hsa-mir-1202, hsa-mir-1207, hsa-mir-122, hsa-mir-1224, hsa-mir-1227, hsa-mir-1228, hsa-mir-1229, hsa-mir-1231, hsa-mir-1233-1, hsa-mir-1233-2, hsa-mir-1234, hsa-mir-1236, hsa-mir-124-1, hsa-mir-124-2, hsa-mir-124-3, hsa-mir-1245a, hsa-mir-1245b, hsa-mir-1246, hsa-mir-1247,
hsa-mir-1249, hsa-mir-1256, hsa-mir-1258, hsa-mir-125a, hsa-mir-125b-1, hsa-mir-125b-2, hsa-mir-126, hsa-mir-1260a, hsa-mir-1266, hsa-mir-127, hsa-mir-1271, hsa-mir-1273c, hsa-mir-1275, hsa-mir-128-1, hsa-mir-128-2, hsa-mir-1285-1, hsa-mir-1285-2, hsa-mir-1286, hsa-mir-1287, hsa-mir-129-1, hsa-mir-129-2, hsa-mir-1290, hsa-mir-1293, hsa-mir-1296, hsa-mir-1297,
hsa-mir-1299, hsa-mir-1301, hsa-mir-1302-1, hsa-mir-1302-2, hsa-mir-1302-3, hsa-mir-1302-4, hsa-mir-1302-5, hsa-mir-1302-6, hsa-mir-1302-7, hsa-mir-1302-8, hsa-mir-1303, hsa-mir-1305, hsa-mir-130a, hsa-mir-130b, hsa-mir-132, hsa-mir-1322, hsa-mir-1323, hsa-mir-133a-1, hsa-mir-133a-2, hsa-mir-133b, hsa-mir-134, hsa-mir-135a-1, hsa-mir-135a-2, hsa-mir-135b, hsa-mir-136,
hsa-mir-138-1, hsa-mir-138-2, hsa-mir-139, hsa-mir-140, hsa-mir-141, hsa-mir-142, hsa-mir-143, hsa-mir-144, hsa-mir-145, hsa-mir-1469, hsa-mir-146a, hsa-mir-146b, hsa-mir-1471, hsa-mir-147a, hsa-mir-147b, hsa-mir-148a, hsa-mir-148b, hsa-mir-149, hsa-mir-150, hsa-mir-151a, hsa-mir-151b, hsa-mir-152, hsa-mir-153-1, hsa-mir-153-2, hsa-mir-154,
hsa-mir-155, hsa-mir-15a, hsa-mir-15b, hsa-mir-16-1, hsa-mir-16-2, hsa-mir-17, hsa-mir-181a-1, hsa-mir-181a-2, hsa-mir-181b-1, hsa-mir-181b-2, hsa-mir-181c, hsa-mir-181d, hsa-mir-182, hsa-mir-1827, hsa-mir-183, hsa-mir-185, hsa-mir-186, hsa-mir-187, hsa-mir-188, hsa-mir-18a, hsa-mir-18b, hsa-mir-1909, hsa-mir-190a, hsa-mir-190b, hsa-mir-191,
hsa-mir-1915, hsa-mir-192, hsa-mir-193a, hsa-mir-193b, hsa-mir-194-1, hsa-mir-194-2, hsa-mir-195, hsa-mir-196a-1, hsa-mir-196a-2, hsa-mir-196b, hsa-mir-197, hsa-mir-198, hsa-mir-199a-1, hsa-mir-199a-2, hsa-mir-199b, hsa-mir-19a, hsa-mir-19b-1, hsa-mir-19b-2, hsa-mir-200a, hsa-mir-200b, hsa-mir-200c, hsa-mir-202, hsa-mir-204, hsa-mir-205, hsa-mir-208a,
hsa-mir-208b, hsa-mir-20a, hsa-mir-20b, hsa-mir-21, hsa-mir-210, hsa-mir-211, hsa-mir-2110, hsa-mir-212, hsa-mir-214, hsa-mir-215, hsa-mir-216a, hsa-mir-216b, hsa-mir-217, hsa-mir-218-1, hsa-mir-218-2, hsa-mir-22, hsa-mir-221, hsa-mir-222, hsa-mir-223, hsa-mir-224, hsa-mir-2355, hsa-mir-23a, hsa-mir-23b, hsa-mir-24-1, hsa-mir-24-2,
hsa-mir-25, hsa-mir-26a-1, hsa-mir-26a-2, hsa-mir-26b, hsa-mir-27a, hsa-mir-27b, hsa-mir-28, hsa-mir-2861, hsa-mir-296, hsa-mir-297, hsa-mir-298, hsa-mir-299, hsa-mir-29a, hsa-mir-29b-1, hsa-mir-29b-2, hsa-mir-29c, hsa-mir-300, hsa-mir-301a, hsa-mir-301b, hsa-mir-302a, hsa-mir-302b, hsa-mir-302c, hsa-mir-302d, hsa-mir-302e, hsa-mir-302f,
hsa-mir-30a, hsa-mir-30b, hsa-mir-30c-1, hsa-mir-30c-2, hsa-mir-30d, hsa-mir-30e, hsa-mir-31, hsa-mir-3130-1, hsa-mir-3130-2, hsa-mir-3148, hsa-mir-3151, hsa-mir-3163, hsa-mir-3179-1, hsa-mir-3179-2, hsa-mir-3179-3, hsa-mir-3186, hsa-mir-3196, hsa-mir-32, hsa-mir-320a, hsa-mir-320b-1, hsa-mir-320b-2, hsa-mir-320c-1, hsa-mir-320c-2, hsa-mir-320d-1, hsa-mir-320d-2,
hsa-mir-320e, hsa-mir-323a, hsa-mir-323b, hsa-mir-324, hsa-mir-325, hsa-mir-326, hsa-mir-328, hsa-mir-329-1, hsa-mir-329-2, hsa-mir-330, hsa-mir-331, hsa-mir-335, hsa-mir-337, hsa-mir-338, hsa-mir-339, hsa-mir-33a, hsa-mir-33b, hsa-mir-340, hsa-mir-342, hsa-mir-345, hsa-mir-346, hsa-mir-34a, hsa-mir-34b, hsa-mir-34c, hsa-mir-361,
hsa-mir-362, hsa-mir-363, hsa-mir-365a, hsa-mir-365b, hsa-mir-367, hsa-mir-369, hsa-mir-370, hsa-mir-371a, hsa-mir-372, hsa-mir-373, hsa-mir-374a, hsa-mir-374b, hsa-mir-375, hsa-mir-376a-1, hsa-mir-376a-2, hsa-mir-376b, hsa-mir-376c, hsa-mir-377, hsa-mir-378a, hsa-mir-378b, hsa-mir-378c, hsa-mir-378d-1, hsa-mir-378d-2, hsa-mir-378e, hsa-mir-378f,
hsa-mir-378g, hsa-mir-378h, hsa-mir-378i, hsa-mir-379, hsa-mir-381, hsa-mir-382, hsa-mir-383, hsa-mir-384, hsa-mir-3940, hsa-mir-409, hsa-mir-410, hsa-mir-411, hsa-mir-421, hsa-mir-422a, hsa-mir-423, hsa-mir-424, hsa-mir-425, hsa-mir-4257, hsa-mir-429, hsa-mir-4306, hsa-mir-431, hsa-mir-432, hsa-mir-433, hsa-mir-448, hsa-mir-449a,
hsa-mir-449b, hsa-mir-449c, hsa-mir-450a-1, hsa-mir-450a-2, hsa-mir-450b, hsa-mir-451a, hsa-mir-451b, hsa-mir-452, hsa-mir-454, hsa-mir-455, hsa-mir-483, hsa-mir-484, hsa-mir-485, hsa-mir-487a, hsa-mir-487b, hsa-mir-488, hsa-mir-489, hsa-mir-490, hsa-mir-491, hsa-mir-492, hsa-mir-493, hsa-mir-494, hsa-mir-495, hsa-mir-497, hsa-mir-498,
hsa-mir-499a, hsa-mir-499b, hsa-mir-500a, hsa-mir-500b, hsa-mir-501, hsa-mir-502, hsa-mir-503, hsa-mir-504, hsa-mir-505, hsa-mir-506, hsa-mir-507, hsa-mir-508, hsa-mir-509-1, hsa-mir-509-2, hsa-mir-509-3, hsa-mir-510, hsa-mir-511, hsa-mir-512-1, hsa-mir-512-2, hsa-mir-513a-1, hsa-mir-513a-2, hsa-mir-513b, hsa-mir-513c, hsa-mir-514a-1, hsa-mir-514a-2,
hsa-mir-514a-3, hsa-mir-515-1, hsa-mir-515-2, hsa-mir-516a-1, hsa-mir-516a-2, hsa-mir-516b-1, hsa-mir-516b-2, hsa-mir-517a, hsa-mir-517c, hsa-mir-518a-1, hsa-mir-518a-2, hsa-mir-518b, hsa-mir-518c, hsa-mir-518e, hsa-mir-518f, hsa-mir-519a-1, hsa-mir-519a-2, hsa-mir-519b, hsa-mir-519c, hsa-mir-519d, hsa-mir-519e, hsa-mir-520a, hsa-mir-520b, hsa-mir-520c, hsa-mir-520d,
hsa-mir-520e, hsa-mir-520f, hsa-mir-520g, hsa-mir-520h, hsa-mir-521-1, hsa-mir-521-2, hsa-mir-522, hsa-mir-523, hsa-mir-524, hsa-mir-525, hsa-mir-526a-1, hsa-mir-526a-2, hsa-mir-526b, hsa-mir-527, hsa-mir-532, hsa-mir-539, hsa-mir-542, hsa-mir-544a, hsa-mir-544b, hsa-mir-545, hsa-mir-548a-1, hsa-mir-548a-2, hsa-mir-548a-3, hsa-mir-548b, hsa-mir-548c,
hsa-mir-548d-1, hsa-mir-548d-2, hsa-mir-550a-1, hsa-mir-550a-2, hsa-mir-550a-3, hsa-mir-550b-1, hsa-mir-550b-2, hsa-mir-551a, hsa-mir-552, hsa-mir-557, hsa-mir-561, hsa-mir-564, hsa-mir-567, hsa-mir-569, hsa-mir-570, hsa-mir-571, hsa-mir-572, hsa-mir-574, hsa-mir-575, hsa-mir-577, hsa-mir-582, hsa-mir-583, hsa-mir-584, hsa-mir-589, hsa-mir-590,
hsa-mir-591, hsa-mir-592, hsa-mir-593, hsa-mir-595, hsa-mir-596, hsa-mir-598, hsa-mir-599, hsa-mir-600, hsa-mir-601, hsa-mir-602, hsa-mir-603, hsa-mir-605, hsa-mir-608, hsa-mir-610, hsa-mir-611, hsa-mir-612, hsa-mir-614, hsa-mir-615, hsa-mir-616, hsa-mir-617, hsa-mir-619, hsa-mir-621, hsa-mir-622, hsa-mir-624, hsa-mir-625,
hsa-mir-627, hsa-mir-628, hsa-mir-629, hsa-mir-630, hsa-mir-632, hsa-mir-633, hsa-mir-635, hsa-mir-636, hsa-mir-637, hsa-mir-638, hsa-mir-640, hsa-mir-641, hsa-mir-642a, hsa-mir-642b, hsa-mir-646, hsa-mir-647, hsa-mir-648, hsa-mir-650, hsa-mir-652, hsa-mir-654, hsa-mir-655, hsa-mir-657, hsa-mir-658, hsa-mir-659, hsa-mir-660,
hsa-mir-661, hsa-mir-662, hsa-mir-663a, hsa-mir-663b, hsa-mir-668, hsa-mir-671, hsa-mir-675, hsa-mir-7-1, hsa-mir-7-2, hsa-mir-7-3, hsa-mir-708, hsa-mir-711, hsa-mir-718, hsa-mir-744, hsa-mir-758, hsa-mir-760, hsa-mir-765, hsa-mir-766, hsa-mir-767, hsa-mir-769, hsa-mir-873, hsa-mir-874, hsa-mir-885, hsa-mir-9-1, hsa-mir-9-2,
hsa-mir-9-3, hsa-mir-922, hsa-mir-92a-1, hsa-mir-92a-2, hsa-mir-92b, hsa-mir-93, hsa-mir-933, hsa-mir-935, hsa-mir-938, hsa-mir-941-1, hsa-mir-941-3, hsa-mir-941-4, hsa-mir-942, hsa-mir-944, hsa-mir-95, hsa-mir-96, hsa-mir-98, hsa-mir-99a, hsa-mir-99b

microRNA set: Irritable bowel syndrome
